FBXO34 (Homo sapiens): relations recorded in MSigDB transcription factor motif sets

FBXO34 has its expression controlled by ATF3; MYB; SP1; TFAP2A; TFAP2C.